Phenotype: Intracranial meningioma
Species: Homo sapiens
Database: Human Phenotype Ontology gene annotations
Identifier: HP:0100009
Parent terms: is a Meningioma

Genes with this phenotype in their diseases (11):
- AKT1 (AKT serine/threonine kinase 1): Meningioma (ORPHA:2495, very frequent)
- BAP1 (BRCA1 associated deubiquitinase 1): Meningioma (ORPHA:2495, very frequent)
- NF2 (NF2, moesin-ezrin-radixin like (MERLIN) tumor suppressor): Meningioma (ORPHA:2495, very frequent); Full NF2-related schwannomatosis (ORPHA:637, frequent)
- PDGFB (platelet derived growth factor subunit B): Meningioma (ORPHA:2495, very frequent)
- PIK3CA (phosphatidylinositol-4,5-bisphosphate 3-kinase catalytic subunit alpha): Meningioma (ORPHA:2495, very frequent)
- SMARCB1 (SWI/SNF related BAF chromatin remodeling complex subunit B1): Meningioma (ORPHA:2495, very frequent)
- SMARCE1 (SWI/SNF related BAF chromatin remodeling complex subunit E1): Meningioma (ORPHA:2495, very frequent)
- SMO (smoothened, frizzled class receptor): Meningioma (ORPHA:2495, very frequent)
- SUFU (SUFU negative regulator of hedgehog signaling): Meningioma (ORPHA:2495, very frequent)
- TERT (telomerase reverse transcriptase): Meningioma (ORPHA:2495, very frequent)
- TRAF7 (TNF receptor associated factor 7): Meningioma (ORPHA:2495, very frequent)
